Organism: Homo sapiens
Source: Enrichr library BioPlex 2017
Set type: proteins that physically interact with the named protein or belong to its complex
Resource: http://bioplex.hms.harvard.edu/

Genes (44):
- APBB2 (amyloid beta precursor protein binding family B member 2)
- ATG4D (autophagy related 4D cysteine peptidase)
- BAP1 (BRCA1 associated deubiquitinase 1)
- BATF3 (basic leucine zipper ATF-like transcription factor 3)
- C5orf24 (chromosome 5 open reading frame 24)
- CABLES1 (Cdk5 and Abl enzyme substrate 1)
- CACNG2 (calcium voltage-gated channel auxiliary subunit gamma 2)
- CCDC102A (coiled-coil domain containing 102A)
- CCDC102B (coiled-coil domain containing 102B)
- CCDC43 (coiled-coil domain containing 43)
- CCDC8 (coiled-coil domain containing 8 subunit of 3M complex)
- CENPF (centromere protein F)
- CNTLN (centlein)
- EVI2A (ecotropic viral integration site 2A)
- FAM174A (family with sequence similarity 174 member A)
- FAM9A (family with sequence similarity 9 member A)
- FBXO28 (F-box protein 28)
- FCHSD2 (FCH and double SH3 domains 2)
- FKBP11 (FKBP prolyl isomerase 11)
- FXYD1 (FXYD domain containing ion transport regulator 1)
- GOLGA3 (golgin A3)
- GRK6 (G protein-coupled receptor kinase 6)
- IFNG (interferon gamma)
- JUNB (JunB proto-oncogene, AP-1 transcription factor subunit)
- KIF1B (kinesin family member 1B)
- LIMA1 (LIM domain and actin binding 1)
- MANBAL (mannosidase beta like)
- MIS18BP1 (MIS18 binding protein 1)
- MVP (major vault protein)
- NOL8 (nucleolar protein 8)
- NPM2 (nucleophosmin/nucleoplasmin 2)
- NUP58 (nucleoporin 58)
- PCGF2 (polycomb group ring finger 2)
- PKN2 (protein kinase N2)
- PML (PML nuclear body scaffold)
- RALBP1 (ralA binding protein 1)
- RTL6 (retrotransposon Gag like 6)
- SSNA1 (SS nuclear autoantigen 1)
- TBX22 (T-box transcription factor 22)
- TFAM (transcription factor A, mitochondrial)
- TGOLN2 (trans-golgi network protein 2)
- ZBTB5 (zinc finger and BTB domain containing 5)
- ZNF264 (zinc finger protein 264)
- ZNF488 (zinc finger protein 488)

Gene list: GOPC
